ddx41
Homo sapiens, Harmonizome dataset GeneRIF Biological Term Annotations

DEAD (Asp-Glu-Ala-Asp) box polypeptide 41. DEAD box proteins, characterized by the conserved motif Asp-Glu-Ala-Asp (DEAD), are putative RNA helicases. They are implicated in a number of cellular processes involving alteration of RNA secondary structure, such as translation initiation, nuclear and mitochondrial splicing, and ribosome and spliceosome assembly. Based on their distribution patterns, some members of the DEAD box protein family are believed to be involved in embryogenesis, spermatogenesis, and cellular growth and division. This gene encodes a member of this family. The function of this member has not been determined. Based on studies in Drosophila, the abstrakt gene is widely required during post-transcriptional gene expression. [provided by RefSeq, Jul 2008] (NCBI Entrez Gene Database, 51428)

Set type: biological term
Association: gene-biological term associations from literature-supported statements describing functions of genes
Measurement: association by literature curation

Genes (2):
- DDX41 (DEAD-box helicase 41)
- STING1 (stimulator of interferon response cGAMP interactor 1)
